# disruption of membrane integrity in another organism (GO:0051673)

Organism: Homo sapiens
Source: miEAA, GO Annotations indirect mature

microRNAs (3):
- hsa-miR-26b-5p
- hsa-miR-335-5p
- hsa-miR-7-5p
